Transcription factor: GAT1 (Gat1p)
Organism: Saccharomyces cerevisiae
Source: TFLink, small-scale evidence

Targets (37):
- ASP3-1 (asparaginase ASP3-1): array technology/partial DNA sequence identification by hybridization,northern blot [Yeastract]; PMID 24170807, 12489124, 20385592, 20817754
- UGA2 (succinate-semialdehyde dehydrogenase (NAD(P)(+))): full identification by RNA sequencing,quantitative reverse transcription pcr [Yeastract]; PMID 24170807, 26899143, 29620523
- DAL2 (allantoicase): chromatin immunoprecipitation array,chromatin immunoprecipitation assay,full identification by RNA sequencing,quantitative reverse transcription pcr [GTRD,Yeastract]; PMID 26899143, 15343339, 27924024, 24170807, 29620523
- GPT2 (bifunctional glycerol-3-phosphate/glycerone-phosphate O-acyltransferase GPT2): array technology/partial DNA sequence identification by hybridization,chromatin immunoprecipitation assay,full identification by RNA sequencing,quantitative reverse transcription pcr,tag visualisation by enzyme assay [Yeastract]; PMID 9171427, 20385592, 27908775, 24170807, 19380492, 29620523
- PUT1 (proline dehydrogenase): array technology/partial DNA sequence identification by hybridization,chromatin immunoprecipitation assay,full identification by RNA sequencing,northern blot,quantitative reverse transcription pcr,tag visualisation by enzyme assay [GTRD,Yeastract]; PMID 19574222, 12796300, 26899143, 11137008, 27924024, 24170807 and 2 more
- ATG8 (ubiquitin-like protein ATG8): reverse transcription pcr [Yeastract]; PMID 24170807, 26649943
- MEP1 (ammonium permease MEP1): chromatin immunoprecipitation assay,full identification by RNA sequencing,tag visualisation by enzyme assay [GTRD,Yeastract]; PMID 24170807, 27924024, 9234685, 29620523
- CAN1 (arginine permease CAN1): chromatin immunoprecipitation array,full identification by RNA sequencing,quantitative reverse transcription pcr [Yeastract]; PMID 24170807, 26899143, 15343339, 29620523
- GZF3 (Gzf3p): chromatin immunoprecipitation array,northern blot,tag visualisation by fluorescence [Yeastract]; PMID 26967983, 15343339, 9171383, 24170807, 29620523
- UGA4 (Uga4p): array technology/partial DNA sequence identification by hybridization,chromatin immunoprecipitation assay,full identification by RNA sequencing,northern blot,quantitative reverse transcription pcr,tag visualisation by enzyme assay [Yeastract]; PMID 29058647, 17975075, 26899143, 11137008, 24170807, 19380492 and 2 more
- GLN1 (glutamate--ammonia ligase): array technology/partial DNA sequence identification by hybridization,tag visualisation by enzyme assay [Yeastract]; PMID 7568152, 11137008, 24170807
- CAR1 (arginase): array technology/partial DNA sequence identification by hybridization,northern blot,quantitative reverse transcription pcr [Yeastract]; PMID 26899143, 8816501, 11137008, 24170807
- ATG32 (mitophagy protein ATG32): reverse transcription pcr [Yeastract]; PMID 24170807, 26649943
- ARO10 (phenylpyruvate decarboxylase ARO10): quantitative reverse transcription pcr,reverse transcription pcr [Yeastract]; PMID 27908775, 24170807, 23651256
- CPS1 (Gly-Xaa carboxypeptidase): array technology/partial DNA sequence identification by hybridization,full identification by RNA sequencing,northern blot [Yeastract]; PMID 9287023, 11137008, 24170807, 29620523
- MEP3 (ammonium permease MEP3): full identification by RNA sequencing,tag visualisation by enzyme assay [Yeastract]; PMID 24170807, 9234685, 29620523
- GDH1 (glutamate dehydrogenase (NADP(+)) GDH1): chromatin immunoprecipitation assay,full identification by RNA sequencing,tag visualisation by enzyme assay [GTRD,Yeastract]; PMID 24170807, 27924024, 12054566, 29620523
- DAL3 (ureidoglycolate hydrolase): full identification by RNA sequencing,quantitative reverse transcription pcr,tag visualisation by enzyme assay [Yeastract]; PMID 9171383, 26899143, 24170807, 29620523
- DAL4 (allantoin permease): chromatin immunoprecipitation assay,full identification by RNA sequencing,quantitative reverse transcription pcr [GTRD,Yeastract]; PMID 24170807, 26899143, 27924024, 29620523
- MEP2 (ammonium permease MEP2): array technology/partial DNA sequence identification by hybridization,chromatin immunoprecipitation array,electrophoretic mobility shift assay,full identification by RNA sequencing,quantitative reverse transcription pcr,tag visualisation by enzyme assay,tag visualisation by fluorescence [Yeastract]; PMID 15343339, 11137008, 24170807, 24644271, 9234685, 29620523
- ARO80 (Aro80p): quantitative reverse transcription pcr,reverse transcription pcr [Yeastract]; PMID 27908775, 24170807, 23651256
- DUR3 (Dur3p): chromatin immunoprecipitation assay,full identification by RNA sequencing,quantitative reverse transcription pcr [GTRD,Yeastract]; PMID 30246534, 26899143, 27924024, 24170807, 29620523
- DAL5 (allantoate permease): chromatin immunoprecipitation assay,full identification by RNA sequencing,northern blot,quantitative reverse transcription pcr,reverse transcription pcr [Yeastract]; PMID 19104072, 22039046, 20974806, 26899143, 26259534, 18245087 and 5 more
- CIT2 (citrate (Si)-synthase CIT2): full identification by RNA sequencing,tag visualisation by enzyme assay [Yeastract]; PMID 24170807, 17254574, 29620523
- ENA1 (Na(+)/Li(+)-exporting P-type ATPase ENA1): chromatin immunoprecipitation array,full identification by RNA sequencing,northern blot [Yeastract]; PMID 24170807, 15343339, 11457832, 29620523
- GAL1 (galactokinase): quantitative reverse transcription pcr [Yeastract]; PMID 26419331, 24170807
- PUT4 (proline permease PUT4): chromatin immunoprecipitation assay,full identification by RNA sequencing,quantitative reverse transcription pcr [GTRD,Yeastract]; PMID 24170807, 26899143, 27924024, 29620523
- DUR12 (bifunctional urea carboxylase/allophanate hydrolase): array technology/partial DNA sequence identification by hybridization,chromatin immunoprecipitation assay,full identification by RNA sequencing,quantitative reverse transcription pcr [GTRD,Yeastract]; PMID 30246534, 26899143, 11137008, 27924024, 24170807, 29620523
- ATG29 (Atg29p): full identification by RNA sequencing,reverse transcription pcr [Yeastract]; PMID 24170807, 29620523, 26649943
- ARO9 (aromatic-amino-acid:2-oxoglutarate transaminase): full identification by RNA sequencing,quantitative reverse transcription pcr,reverse transcription pcr [Yeastract]; PMID 24170807, 27908775, 29620523, 23651256
- GAP1 (amino acid permease GAP1): array technology/partial DNA sequence identification by hybridization,chromatin immunoprecipitation assay,experimental interaction detection,northern blot,quantitative reverse transcription pcr,reverse transcription pcr,tag visualisation by enzyme assay,tag visualisation by fluorescence [GTRD,Yeastract]; PMID 19104072, 8636059, 29782489, 27908775, 9106207, 7568152 and 9 more
- DAL1 (allantoinase): chromatin immunoprecipitation assay,quantitative reverse transcription pcr [GTRD,Yeastract]; PMID 26899143, 27924024, 24170807
- GAT1 (Gat1p): array technology/partial DNA sequence identification by hybridization,chromatin immunoprecipitation assay,full identification by RNA sequencing,quantitative reverse transcription pcr,tag visualisation by enzyme assay [GTRD,Yeastract]; PMID 9171427, 20385592, 27908775, 27924024, 24170807, 19380492 and 1 more
- UGA1 (4-aminobutyrate transaminase): array technology/partial DNA sequence identification by hybridization,full identification by RNA sequencing,quantitative reverse transcription pcr [Yeastract]; PMID 24170807, 26899143, 11137008, 29620523
- ATG9 (autophagy protein ATG9): reverse transcription pcr [Yeastract]; PMID 24170807, 26649943
- SUC2 (beta-fructofuranosidase SUC2): reverse transcription pcr [Yeastract]; PMID 15780659, 24170807
- DAL80 (Dal80p): electrophoretic mobility shift assay,full identification by RNA sequencing,northern blot,reverse transcription pcr,tag visualisation by enzyme assay,tag visualisation by fluorescence [Yeastract]; PMID 22039046, 19521502, 9106207, 9171383, 24170807, 19380492 and 1 more
